Organism: Homo sapiens
Source: Enrichr library Rare Diseases AutoRIF Gene Lists
Set type: genes associated with a disease
Resource: https://amp.pharm.mssm.edu/geneshot/

Genes (13):
LGR6, RSPO4, BCR, PADI3, ESCO1, CEP76, RSPO1, LGR5, PTPN2, FURIN, TUBB6, SRI, SEH1L

Set: Anonychia congenita
